Organism: Homo sapiens
Source: Harmonizome
Gene-disease associations sourced from curated repositories, GWAS catalogues, animal models and the scientific literature

## Autosomal Recessive Spastic Paraplegia
Genes: MARS1, PGAP1, USP8

## Distended Bowel
Genes: BDNF

## Neoplasm Diagnosis
Genes: DICER1

## Clapo Syndrome
Genes: PIK3CA

## Chronic Post-Traumatic Headache
Genes: PTH

## Al Awadi Syndrome
Genes: WNT7A

## Benign Genitourinary Tract Neoplasm
A non-malignant neoplasm of the genitourinary system. (Human Phenotype Ontology, HP_0006778)
Genes: MLH1, MSH2

## Allogenic Disease
Genes: PDE6A, PDE6B

## Shift-Work Sleep Disorder
Genes: AANAT, BHLHE40, CRY1, NFIL3, RORC

## 6-Phosphogluconolactonase Deficiency
Genes: G6PD

## Other Specified Extrapyramidal And Movement Disorders
Genes: GLRB, SLC6A5

## Adult Diffuse Small Cleaved Cell Lymphoma
Genes: BCL2, CCND1, CD5, MME, SELL

## Dirofilariasis
A filariasis that is a zoonotic infection caused by nematodes Dirofilaria immitis or Dirofilaria repens, which are transmitted to humans from dogs, cats, wolves and coyotes by infected mosquitoes. The disease manifests as either subcutaneous nodules or pulmonary lesions. (Human Disease Ontology, DOID_1082)
Genes: MT-CO1, CRP, PLG

## Abnormal Platelet Granules
An anomaly of alpha or dense granules or platelet lysosomes. (Human Phenotype Ontology, HP_0011883)
Genes: HPS3, HPS4, HPS6, SLC35A1

## Incomplete Partition Of The Cochlea
Incomplete formation of the cochlear partition. The scala vestibuli and scala tympani separated by the cochlear partition, except in the apical turn where the two scalae are in continuity via the helicotrema. (Human Phenotype Ontology, HP_0011373)
Genes: PTGDS, SLC26A4

## Cole Disease
Genes: ENPP1

## Deficiency Of Prolidase
Genes: CFTR, PEPD

## Single Vessel Disease
Genes: APOE, CETP, DLD, IL1RN, ITGB2, LAD1

## Inorganic Mercury Poisoning
Genes: JUN, S100B

## Cardiofaciocutaneous Syndrome
A syndrome characterized by unusually sparse, brittle, curly hair, macrocephaly, a prominent forehead and bi-temporal narrowing, intellectual disability, failure to thrive, congenital heart defects, short stature and skin abnormalities; it is caused by mutation in the BRAF, MAP2K1, MAP2kK2 and KRAS genes. (Human Disease Ontology, DOID_0060233)
Genes: KRAS, MAP2K1, MAP2K2

## Double Outlet Left Ventricle
Genes: GATA6

## Benign Neoplasm Of Kidney
Genes: CDKN2A, DUSP6, NTRK3, OGG1, TSC1

## Giant Platelet Disorder
Genes: GP1BB

## Arterial Calcification Of Infancy
A vascular disease that is characterized by generalized calcification of the arterial internal elastic lamina, leading to rupture of the lamina and occlusive changes in the tunica intima with stenosis and decreased elasticity of the vessel wall. (Human Disease Ontology, DOID_0050644)
Genes: ABCC6, ENPP1, NT5E

## Short-Term Memory Impairment
Genes: APP, BDNF, KCTD13

## Benign Vascular Neoplasm
Genes: EWSR1

## Localized Ewing Sarcoma
Genes: CDKN2A, IGF2BP3, STAG2, TP53

## Brisket Disease
Genes: CAV1

## Cryofibrinogenemia
Genes: TREX1

## Ametropia
Genes: ACTC1, CLOCK, CRYBB1, GJD2, RASGRF1


Collection: DisGeNET Gene-Disease Associations
